Organism: Homo sapiens
Source: Human Phenotype Ontology gene annotations

Genes with this phenotype in their diseases (4):
- IDH1 (isocitrate dehydrogenase (NADP(+)) 1): Metaphyseal chondromatosis with D-2-hydroxyglutaric aciduria (ORPHA:99646, occasional)
- RASA1 (RAS p21 protein activator 1): Parkes Weber syndrome (ORPHA:90307, frequent)
- FBLN5 (fibulin 5): cutis laxa, autosomal recessive, type 1A (OMIM:219100)
- EFEMP2 (EGF-like fibulin extracellular matrix protein 2): cutis laxa, autosomal recessive, type 1B (OMIM:614437, 2/2)

Genes in whose patients this phenotype was looked for and not seen (1):
- PYCR1 (pyrroline-5-carboxylate reductase 1): autosomal recessive cutis laxa type 2B (OMIM:612940, 0/5)

Further genes annotated to more specific terms (30):
NEK1 PCGF2 MT-ND5 SMAD3 ATP7A RNU4-2 NT5E MT-ND2 MT-ND4L COL4A1 ALDH18A1 TGFB3 TGFB2 MT-ND4 TGFBR1 IPO8 COL5A1 MT-ATP6 EMILIN1 SMAD2 MT-CO3 SELENOI TGFBR2 MT-CYB APP
KLHL20 ESAM MT-ND1 MT-ND6 SLC2A10

Phenotype: Vascular tortuosity
Abnormal twisting of arteries or veins.
Identifier: HP:0004948
Synonyms: Twisted blood vessels
Parent terms: is a Abnormal blood vessel morphology
Child terms with annotated genes: Arterial tortuosity (31)
